# PNRC2

Organism: Homo sapiens
Source: miEAA, miRTarBase mature

microRNAs (67):
hsa-miR-101-5p, hsa-miR-130a-5p, hsa-miR-1587, hsa-miR-15a-5p, hsa-miR-15b-5p, hsa-miR-16-5p, hsa-miR-181a-5p, hsa-miR-181b-5p, hsa-miR-181c-5p, hsa-miR-181d-5p, hsa-miR-186-3p, hsa-miR-187-5p, hsa-miR-195-5p, hsa-miR-2114-5p, hsa-miR-217-5p, hsa-miR-221-3p, hsa-miR-222-3p, hsa-miR-23a-3p, hsa-miR-23b-3p, hsa-miR-23c, hsa-miR-27a-3p, hsa-miR-27a-5p, hsa-miR-27b-3p, hsa-miR-302a-5p, hsa-miR-3125,
hsa-miR-3146, hsa-miR-3148, hsa-miR-3163, hsa-miR-330-3p, hsa-miR-340-5p, hsa-miR-3620-5p, hsa-miR-374b-3p, hsa-miR-3916, hsa-miR-424-5p, hsa-miR-4282, hsa-miR-4418, hsa-miR-4524a-5p, hsa-miR-4524b-5p, hsa-miR-4662a-3p, hsa-miR-4674, hsa-miR-497-5p, hsa-miR-503-5p, hsa-miR-509-3-5p, hsa-miR-509-5p, hsa-miR-548a-3p, hsa-miR-548ar-3p, hsa-miR-548az-3p, hsa-miR-548c-3p, hsa-miR-548e-3p, hsa-miR-548f-3p,
hsa-miR-548v, hsa-miR-556-3p, hsa-miR-5580-3p, hsa-miR-5582-3p, hsa-miR-5588-3p, hsa-miR-5683, hsa-miR-646, hsa-miR-6504-3p, hsa-miR-6793-3p, hsa-miR-6807-3p, hsa-miR-6838-5p, hsa-miR-6859-5p, hsa-miR-6866-5p, hsa-miR-6882-5p, hsa-miR-766-5p, hsa-miR-877-5p, hsa-miR-9-5p
